# epithelial cell-cell adhesion

Organism: Drosophila melanogaster
Source: Gene Ontology annotations
Aspect: biological process
Evidence codes: IBA biological aspect of ancestor; IEA electronic annotation; IMP mutant phenotype

The attachment of an epithelial cell to another epithelial cell via adhesion molecules.

Genes annotated directly (5):
- bves (bves): involved in, IBA
- Csk (C-terminal Src kinase): involved in, IEA
- Girdin (girdin): involved in, IMP PMID:25968313
- Src42A (Src oncogene at 42A): involved in, IMP PMID:18305002; IEA
- Src64B (Src oncogene at 64B): involved in, IMP PMID:18305002; IEA

Further genes annotated to more specific terms (6):
baz, brn, egh, mop, Rab4, RanBPM

Identifier: GO:0090136
Parent terms: is a cell-cell adhesion
Child terms with annotated genes: follicle cell of egg chamber-cell adhesion (6)
